Organism: Mus musculus
Source: Gene Ontology annotations
Aspect: biological process
Evidence codes: IBA biological aspect of ancestor; IDA direct assay; IEA electronic annotation; IGI genetic interaction; IMP mutant phenotype; ISO sequence orthology; ISS sequence or structural similarity

Genes annotated directly (12):
- Anxa1 (annexin A1): involved in, IMP PMID:12475898; IBA; ISO; IEA
- Etnppl (ethanolamine phosphate phospholyase): acts upstream of or within, IMP PMID:34048714
- Fam107a (family with sequence similarity 107, member A): involved in, IMP PMID:21969592
- Gsk3a (glycogen synthase kinase 3 alpha): involved in, IGI with Gsk3b PMID:20371704; IEA
- Gsk3b (glycogen synthase kinase 3 beta): involved in, IGI with Gsk3a PMID:20371704; IEA
- Gstp1 (glutathione S-transferase, pi 1): involved in, ISS
- mt-Nd3 (NADH dehydrogenase 3, mitochondrial): involved in, ISO; IEA
- Myod1 (myogenic differentiation 1): acts upstream of or within, IDA PMID:19319192
- Nr3c1 (nuclear receptor subfamily 3, group C, member 1): involved in, IEA; ISO
- Ube2l3 (ubiquitin-conjugating enzyme E2L 3): involved in, ISS
- Ugt1a6a (UDP glucuronosyltransferase 1 family, polypeptide A6A): involved in, IBA; ISO
- Ugt1a6b (UDP glucuronosyltransferase 1 family, polypeptide A6B): involved in, IBA; ISO

Genes annotated directly: involved in, IEA (6):
- Edn1 (endothelin 1)
- Ephx1 (epoxide hydrolase 1, microsomal)
- Hmgcs2 (3-hydroxy-3-methylglutaryl-Coenzyme A synthase 2)
- Isl1 (ISL1 transcription factor, LIM/homeodomain)
- Neurod1 (neurogenic differentiation 1)
- Stc1 (stanniocalcin 1)

Genes annotated directly: involved in, ISS; IEA; ISO (5):
- Hnrnpu (heterogeneous nuclear ribonucleoprotein U)
- Rest (RE1-silencing transcription factor)
- Zfp36 (zinc finger protein 36)
- Zfp36l1 (zinc finger protein 36, C3H type-like 1)
- Zfp36l2 (zinc finger protein 36, C3H type-like 2)

Genes annotated directly: involved in, IBA (8):
- Sstr4 (somatostatin receptor 4)
- Ugt1a1 (UDP glucuronosyltransferase 1 family, polypeptide A1)
- Ugt1a9 (UDP glucuronosyltransferase 1 family, polypeptide A9)
- Sstr5 (somatostatin receptor 5)
- Ugt1a8 (UDP glucuronosyltransferase 1 family, polypeptide A8)
- Ugt1a2 (UDP glucuronosyltransferase 1 family, polypeptide A2)
- Ugt1a7c (UDP glucuronosyltransferase 1 family, polypeptide A7C)
- Sstr2 (somatostatin receptor 2)

Genes annotated directly: involved in, ISO (4):
Il17a, Zfp747, Zfp747l1, Zfp764

Further genes annotated to more specific terms (39):
- Tbx2 (T-box 2)
- Foxo1 (forkhead box O1)
- Crh (corticotropin releasing hormone)
- Jak2 (Janus kinase 2)
- Mstn (myostatin)
- Star (steroidogenic acute regulatory protein)
- Eif4e (eukaryotic translation initiation factor 4E)
- Cpe (carboxypeptidase E)
- Smyd3 (SET and MYND domain containing 3)
- Rps6kb1 (ribosomal protein S6 kinase B1)
- Ccl2 (C-C motif chemokine ligand 2)
- Agtr2 (angiotensin II receptor, type 2)
- Ifnb1 (interferon beta 1, fibroblast)
- Ass1 (argininosuccinate synthetase 1)
- Trim63 (tripartite motif-containing 63)
- Errfi1 (ERBB receptor feedback inhibitor 1)
- Mir21a (microRNA 21a)
- Mettl21c (methyltransferase 21C, AARS1 lysine)
- Fbxo32 (F-box protein 32)
- Usp8 (ubiquitin specific peptidase 8)
- Gdnf (glial cell line derived neurotrophic factor)
- Pck2 (phosphoenolpyruvate carboxykinase 2 (mitochondrial))
- Agtr1b (angiotensin II receptor, type 1b)
- Ddit4 (DNA-damage-inducible transcript 4)
- Rpl32 (ribosomal protein L32)
- Eif4ebp1 (eukaryotic translation initiation factor 4E binding protein 1)
- Bmp4 (bone morphogenetic protein 4)
- Npas4 (neuronal PAS domain protein 4)
- Tgfb1 (transforming growth factor, beta 1)
- Klf9 (Kruppel-like transcription factor 9)
- Agtr1a (angiotensin II receptor, type 1a)
- Casp9 (caspase 9)
- Foxo3 (forkhead box O3)
- Cflar (CASP8 and FADD-like apoptosis regulator)
- Atp5f1a (ATP synthase F1 subunit alpha)
- Serpinf1 (serine (or cysteine) peptidase inhibitor, clade F, member 1)
- Pck1 (phosphoenolpyruvate carboxykinase 1, cytosolic)
- Mir155 (microRNA 155)
- Aqp1 (aquaporin 1)

GO term: cellular response to glucocorticoid stimulus
Any process that results in a change in state or activity of a cell (in terms of movement, secretion, enzyme production, gene expression, etc.) as a result of a glucocorticoid stimulus. Glucocorticoids are hormonal C21 corticosteroids synthesized from cholesterol with the ability to bind with the cortisol receptor and trigger similar effects. Glucocorticoids act primarily on carbohydrate and protein metabolism, and have anti-inflammatory effects.
Identifier: GO:0071385
Parent terms: is a response to glucocorticoid; is a cellular response to corticosteroid stimulus
Child terms with annotated genes: cellular response to corticosterone stimulus (2); cellular response to cortisol stimulus (1); cellular response to dexamethasone stimulus (38)
